Organism: Mus musculus
Source: miEAA, MNDR precursor

microRNAs (35):
mmu-mir-27b mmu-mir-150 mmu-mir-27a mmu-mir-199b mmu-mir-185 mmu-mir-341 mmu-mir-199a-1 mmu-mir-214 mmu-mir-330 mmu-mir-133b mmu-mir-210 mmu-mir-23b mmu-mir-149 mmu-mir-133a-1 mmu-mir-486a mmu-mir-154 mmu-mir-24-1 mmu-mir-29c mmu-mir-181b-1 mmu-mir-19a mmu-mir-18b mmu-mir-23a mmu-mir-30e mmu-mir-199a-2 mmu-mir-10b
mmu-mir-125b-1 mmu-mir-93 mmu-mir-29b-1 mmu-mir-146a mmu-mir-25 mmu-mir-218-1 mmu-mir-133a-2 mmu-mir-29a mmu-mir-217 mmu-mir-351

microRNA set: Cardiovascular system disease
